Compounds and their targets, DGIdb
Organism: Homo sapiens

TCMDC-124536: HSD17B10 (DTC); ALOX15 (DTC); EHMT2 (DTC)
SULMAZOLE: HSD17B10 (DTC); CYP1A2 (DTC)
CI-218872: HSD17B10 (DTC); CYP1A2 (DTC)
2-BFI: HSD17B10 (DTC); CYP1A2 (DTC)
NSC-128437: HSD17B10 (DTC); CYP2C19 (DTC)
BMS-182874: HSD17B10 (DTC); CYP2C9 (DTC); VDR (DTC)
PAPAVEROLINE: HSD17B10 (DTC); CYP2D6 (DTC)
4-HYDROXYFLAVONOL: HSD17B10 (DTC); CYP3A4 (DTC)
XANTHONE: HSD17B10 (DTC); CYP3A4 (DTC)
BERBAMINE: HSD17B10 (DTC); CYP3A4 (DTC)
8,2'-DIMETHOXYFLAVONE: HSD17B10 (DTC); CYP3A4 (DTC)
3,7-DIMETHOXYFLAVONE: HSD17B10 (DTC); CYP3A4 (DTC)
HOECHST 33258: HSD17B10 (DTC); E2F1 (NCI)
ETHAMSYLATE: HSD17B10 (DTC); EHMT2 (DTC); HIF1A (DTC)
LINSIDOMINE: HSD17B10 (DTC); EHMT2 (DTC); RGS4 (DTC)
TCMDC-124377: HSD17B10 (DTC); GMNN (DTC); ERAP1 (DTC)
E927A: HSD17B10 (DTC); HPGD (DTC); ALDH1A1 (DTC)
3-HYDROXY-3',4'-DIMETHOXYFLAVONE: HSD17B10 (DTC); KAT2A (DTC); CYP3A4 (DTC)
3',4'-DIMETHOXYFLAVONE: HSD17B10 (DTC); KAT2A (DTC); CYP3A4 (DTC)
LEVDOBUTAMINE: HSD17B10 (DTC); KDM4E (DTC)
12A-HYDROXY-5-DEOXYDEHYDROMUNDUSERONE: HSD17B10 (DTC); MAPT (DTC); CYP3A4 (DTC)
HAPLAMINE: HSD17B10 (DTC); NFE2L2 (DTC)
FLUORANTHENE: HSD17B10 (DTC); NFE2L2 (DTC)
GNF-PF-3276: HSD17B10 (DTC); NFE2L2 (DTC)
THIOPHANATE METHYL: HSD17B10 (DTC); NFE2L2 (DTC); ALDH1A1 (DTC)
AMINACRINE: HSD17B10 (DTC); POLK (DTC)
ACRISORCIN: HSD17B10 (DTC); POLK (DTC); CYP3A4 (DTC)
METOLAZONE: HSD17B10 (DTC); SLC12A3 (inhibitor; ChEMBL, GuideToPharmacology, TEND, TTD, TdgClinicalTrial); SLC12A1 (TEND, TdgClinicalTrial)
XANTHYLETIN: HSD17B10 (DTC); SMN2 (DTC); SMN1 (DTC)
5-FLUOROINDOLE-2-CARBOXYLIC ACID: HSD17B10 (DTC); TDP1 (DTC)
BI-3231: HSD17B13 (inhibitor; GuideToPharmacology)
COMPOUND 24 [PMID: 31343176]: HSD17B2 (inhibitor; GuideToPharmacology)
BIMOCLOMOL: HSF1 (TdgClinicalTrial)
TOTAROL: HSP90AA1 (DTC)
ARGENTEOSIDE A: HSP90AA1 (DTC)
TERCONAZOLE: HSP90AA1 (DTC)
TOXYLOXANTHONE C: HSP90AA1 (DTC)
1,3-DIACETYLVILASININ: HSP90AA1 (DTC)
CH-5015765: HSP90AA1 (DTC)
DESACETYL SALANNIN: HSP90AA1 (DTC)
